# alpha DNA polymerase:primase complex

Organism: Danio rerio
Source: Gene Ontology annotations
Aspect: cellular component
Evidence codes: IBA biological aspect of ancestor; IEA electronic annotation

A complex of four polypeptides, comprising large and small DNA polymerase alpha subunits and two primase subunits, which are capable of catalyzing the synthesis of an RNA primer on the lagging strand of replicating DNA and the subsequent synthesis of a small stretch of DNA. The smaller of the two primase subunits alone can catalyze oligoribonucleotide synthesis.

Genes annotated directly (3):
- twnk (twinkle mtDNA helicase): part of, IEA
- pola2 (polymerase (DNA directed), alpha 2): part of, IBA
- pola1 (polymerase (DNA directed), alpha 1): part of, IBA; IEA

Identifier: GO:0005658
Synonyms: DNA polymerase alpha:primase complex; heterotetrameric polymerase alpha holoenzyme
Parent terms: is a DNA polymerase complex; is a nuclear DNA-directed RNA polymerase complex; part of nuclear replisome
